# Stress response: osmotic

Organism: Caenorhabditis elegans
Source: WormCat

Genes (3):
- cpr-6 (Cathepsin B-like cysteine proteinase 6)
- K10D2.5 (uncharacterized protein)
- osr-1 (TPR_REGION domain-containing protein)
